regulation of cellular response to very-low-density lipoprotein particle stimulus (GO:1905890)
Homo sapiens, miEAA, GO Annotations indirect mature

microRNAs (3):
hsa-miR-1908-5p, hsa-miR-199a-3p, hsa-miR-199a-5p
